microRNA set: GO0019626 short chain fatty acid catabolic process
Species: Homo sapiens
Database: miEAA, miRWalk GO mature

microRNAs (6):
- hsa-miR-455-5p
- hsa-miR-26b-5p
- hsa-miR-155-5p
- hsa-miR-378a-3p
- hsa-let-7b-5p
- hsa-miR-615-3p
